Organism: Mus musculus
Source: SMPDB, Enrichment Map gene sets
Note: members projected from human orthologs

Genes (6):
- Cacna2d2 (calcium channel, voltage-dependent, alpha 2/delta subunit 2)
- Cacnb1 (calcium channel, voltage-dependent, beta 1 subunit)
- Abcc8 (ATP-binding cassette, sub-family C member 8)
- Ins2 (insulin II)
- Cacna1a (calcium channel, voltage-dependent, P/Q type, alpha 1A subunit)
- Slc2a2 (solute carrier family 2 (facilitated glucose transporter), member 2)

Pathway: Nateglinide Action Pathway
Identifier: SMP0000453
